Organism: Saccharomyces cerevisiae S288C
Source: Saccharomyces Genome Database phenotype annotations

Genes whose perturbation gives this phenotype (1):
- YOR1 (ATP-binding cassette transporter YOR1): null, classical genetics PMID:17950691

Phenotype: resistance to chemicals: decreased (rhodamine 101)
Parent terms: is a resistance to chemicals: decreased
